Organism: Homo sapiens
Source: Enrichr library Virus-Host PPI P-HIPSTer 2020
Set type: human proteins that interact, or are predicted to interact, with a virus or viral protein
Resource: http://phipster.org/

Genes (37):
APP BAG3 COPB1 DNAJA1 DNAJA2 DNAJA3 DNAJB12 DNAJB14 DNAJB3P DNAJB5 DNAJB6 DNAJB8 DNAJB9 DNAJC1 DNAJC13 DNAJC14 DNAJC18 DNAJC19 DNAJC21 DNAJC22 DNAJC8 DNM1 EP300 ESR1 GRB2
HSCB HSPA4 HSPA8 HYOU1 KALRN MAX PPP2R1B SNX6 SPTBN4 STAT1 TEX14 UBC

Gene list: Trichodysplasia spinulosa-associated polyomavirus small T antigen (gene: T)
